D-aspartate import across plasma membrane
Xenopus tropicalis, Gene Ontology annotations

The directed import of D-aspartate from the extracellular region across the plasma membrane and into the cytosol.

Identifier: GO:0070779
Synonyms: D-aspartate import into cell; D-aspartate uptake
Parent terms: is a D-aspartate transmembrane transport; is a amino acid import across plasma membrane
Aspect: biological process
Evidence codes: IBA biological aspect of ancestor

Genes annotated directly (1):
- slc1a3 (solute carrier family 1 member 3): involved in, IBA
